Pathway: BIOCARTA_CIRCADIAN_PATHWAY
Species: Rattus norvegicus
Database: MSigDB C2, Enrichment Map gene sets
Note: members projected from human orthologs

Genes (6):
- Csnk1e (casein kinase 1, epsilon)
- Per1 (period circadian regulator 1)
- Cry2 (cryptochrome circadian regulator 2)
- Cry1 (cryptochrome circadian regulator 1)
- Clock (clock circadian regulator)
- Bmal1 (basic helix-loop-helix ARNT like 1)
